Angiotensin Metabolism
Rattus norvegicus, SMPDB, Enrichment Map gene sets

Identifier: SMP0000587
Note: members projected from human orthologs

Genes (3):
Ace, Agt, Ren
